pontine raphe nucleus
Homo sapiens, Harmonizome dataset Allen Brain Atlas Adult Human Brain Tissue Gene Expression Profiles

The Pontine raphe nucleus is one of the raphe nuclei. It is located in the pontine tegmentum. [WP,unvetted]. (Uber Anatomy Ontology, UBERON_0002047)

Set type: tissue
Association: gene-tissue associations by differential expression of gene across tissues
Measurement: gene expression by microarray

High expression (1030):
EXO1 SACK1E CRNN FCER2 LOC90246 FUT7 FGF6 GATA2 SLC6A5 GATA3 ABCA4 TAAR2 LINC02076 NLRP11 MCCD1 FN3K SLC6A4 TPH2 FGF7P3 TMPRSS11E PKP1 OR8B3 LINC01144 LDLRAD2 EPB42
HUS1B ALX1 CRYBA2 FEV LSMEM2 CAGE1 PRPF40B MIOX LOC284912 RUNX3 NKX2-2 COL6A6 LINC00921 OR2H2 PABPC4L C9orf78 OR2T1 LOC727803 SORD ITIH3 OR5B21 SLC36A2 SERINC4 LY9 LOC284072
NUCB1 ELOVL6 LMX1B FGD5 TMSB4Y PCYT1A HBA2 LGALS9 PRR23A HBB FSCB OR13H1 RFPL4A PFDN2 EVI5L CR1 SLC28A1 INSIG1 DUXA ZG16B APCDD1L KRTAP8-1 MS4A15 NDNF FBN3
TRPM5 PSG7 SSTR4 MNX1-AS1 XKRX ZNF860 SLC39A7 TMPRSS6 CBY1 ENPP7 PROM2 PRRG4 HHLA2 SSX5 CRLF2 MGC16275 RGS2 TNIP1 ACIN1 GDPD4 KIF7 KRTAP4-2 C1QTNF7 CYP2D7 LPAL2
OR7A10 KRTAP13-1 MYEOV CGB5 ADIG LINC01233 GDF2 UGT2B28 PRDM13 TAF3 THAP8 F5 LIPN NGF DNM1P46 GPC3 EOLA2-DT WNT5A BEST2 POLR1A CWC15 OR3A2 PLCB3 LINC00205 MRGPRE
GPR31 OR52B6 SLC16A4 MED28 DHX34 CACTIN SFXN2 CDK15 ANKRD22 ESPL1 LTBP1 MGC72080 GAN OR52N4 SERHL LCN12 EIF3B GTPBP3 RHCE CLCN6 LOC401176 PAXIP1-AS2 DDC PROX2 WAS
SYCE1L TMEM252 ARHGEF35 FAN1 MRPL50 FGD3 ASB15 FRMPD3 FLJ38576 PBX3 THBS2 NAPSA WBP11 PRELID3A CRISPLD1 MTOR CP HBA1 ST13P1 AKR1B10 ACTL10 FGF21 SEC24C SLC17A8 GART
GZMB SNX1 HCRTR2 CSF1 AMIGO2 RBM28 SNORC IMPDH2 ACSM2B LOC729088 SLC43A1 KLK2 GAB4 PALS1 CRB3 OS9 RDH11 NTN1 CYP51A1 CD44 SCTR SBSPON GGT2P CPS1-IT1 TCEAL3
TKT ZNHIT1 C17orf107 ZNF2 NPFFR1 ZDHHC1 MYH11 RASSF10 LOC100507530 TIMM50 EVPLL TMEM87B AJM1 TMEM114 SPCS2 PFDN6 PMFBP1 LILRA4 ST13P18 PTPRD DAXX FTSJ3 PAQR7 OR2A20P IKZF5
ALAS2 GJB5 KCNS3 ZNF703 GCH1 DBI TMEM79 CDCA8 BTN2A3P RBM42 TMEM201 AOC3 NPC1L1 LINC02901 SLC7A6 ACTG2 NMB FOXA2 TMPRSS2 TJP2 BORCS5 GIGYF2 CHAC2 SMCO3 FLNC
UGT3A1 CFAP97D1 PRKCSH NUDT5 WDR55 KPLCE DNAAF8 KRTAP3-2 CLPSL1 NPVF CIMAP1B CDC20 TXNIP OR4X1 S1PR3 KRT71 FICD DNAH3 NTN3 KCTD20 DYRK4 LCNL1 TMEM185B LOC644422 ZFP36L1
SERF1B SCYL2 CDNF DNAJB1 ATP4B NLRP4 ANAPC13 PRSS45P TBX6 CCNI2 OR6N2 FAM216B AEBP1 TGFB1 CHODL TGFA PDE11A FADD SERPINA3 NXPH2 NFASC INPP5F SHOX2 KRTAP11-1 TMEM187
ACER1 CD99 LYZL1 MPL GALK2 EMP1 C19orf18 NLRP6 FIGNL1 MTRR MRAP ATP6V1E2 STON1 CBLC MAS1L OR52W1 SGPL1 POC1B TSSK3 SLC30A2 SSR1 LOC440181 FKBP15 RSPH14 MISP
FAM238B LLGL1 ARPIN MRGPRX4 POMC GCM1 ACSM2A RIPK2 LEMD2 RBM8A VWF CAT CLCN3 BIN3-IT1 METAP1D PSKH2 LOC392264 MATN2 SF3B4 DCST2 CELA2A TESK2 GUCY2GP PALM3 ATG2B
TBXA2R KCTD11 CYP4F8 DEFB104A TPM2 OCIAD1 DPEP2 PCYOX1L MRPL49 COPB2 FITM2 CYP3A43 TPTEP1 HSPA6 KRT38 TCAF2 TMED8 SC5D OR1K1 GPR3 CATIP CCDC127 ZC3H3 NR5A2 OR8S1
PMP2 HCRTR1 FGD2 MRPL52 LSS RGS9BP DPYD FAM199X INPP1 HSPD1 DTX4 CILP2 ZNF285 CYP7B1 LINC00847 TAS2R50 HSD17B7 LENG1 BANF1 SAP30BP C1GALT1 HCG4B SLC35A2 MIR646HG SLC35B2
OSM LYLDT1 PLEC ERICH4 PGBD2 TTC4 HOXA3 LIX1L C4A OBP2B GAL3ST2 TOR1AIP1 ZNF407-AS1 LOC494141 SPATA25 HOXA2 TP53TG5 PRM1 LINC00652 SWAP70 CREB3 CIMIP6 KRABD4 SPN RETSAT
SLC6A9 EXOC3L1 PLXNB1 SLC6A15 ACE PENK CYP4F12 ORMDL3 FDPS RCL1 PPDPF LY6G5C TMEM14C KLF4 PRTFDC1 AZU1 RFX2 ZNF683 TAGLN GGTLC1 ZNF624 CLCN4 EDN3 PITX2 GPD1
RIPPLY1 TCEAL4 MOGAT3 FOXO4 DES DTD2 TNPO1 SCARF1 LYPD1 ADCY7 NCAM1 LOC441601 COLEC10 CALCR ALDH3B2 SKA3 CXCR4 NOB1 SMARCA5 GAL3ST4 WDFY2 UGT2B17 YBX2 PDIA3P1 EDIL3
LOC441454 ADSS2 TMEM207 AOC1 ADGRF3 HBM GSPT1 BCAS2 KCTD7 GTF2I BAX BRAP AQP10 FOXE3 STXBP3 CDH26 NANP TAC3 SLED1 SIGLEC5 SALL3 SLC17A3 KRTAP10-5 RRBP1 RAD51B
OR6M1 ATIC LINC01114 SLC36A4 WDR81 HOXD3 FAM43A LPAR4 DCAF12L2 GFAP PHF8 TAS2R60 RPS26P11 AAR2 PNPLA1 CERS1 ARL2BP HSF1 HTR1A GRB10 ZFP62 TLX2 MSLNL NR0B2 TNS2
ITGAL DHCR24 SBDSP1 MYOZ2 LMCD1 TAGAP BDNF-AS SEPTIN2 FFAR2 ADGRF1 ZNF646 KCNC4 IRAK1 CSKMT BPGM PSME1 FAM74A1 OSR2 C8orf33 FBXL9P GPR32 TCEAL7 GFM2 MAGT1 RNASE4
CACNG5 SFRP4 MRPL21 EXOC1 SCARB1 ARAP1 DNM2 PI4K2A RGS13 SOD3 IFT88 EEF1E1 IPO8 POLR3D OTUD6B HIPK3 SUGCT LILRP2 SLC18A2 ANKRD50 ZDHHC9 AKTIP SPDYE1 NFATC1 INSL4
CSDE1 PTPN6 AP3M1 ITGAD SERPINI2 KIF11 KCNMB1 DNAJC27 RABEP2 RAB1B GDF7 PCGF5 C2CD4D SLC32A1 MRPL11 HSPB8 NOTCH1 AGGF1 MAPK8IP1 FAM215A MAFK PALS2 PRKAA1 AFDN-DT GOLIM4
SCD INSR UBALD2 LINC02694 ISOC2 TMTC2 GRPEL1 TTLL8 COMP REXO2 SLC2A10 LOC100130691 DEFB132 OR10A5 SALL1 NCR1 CARD16 OTUD7B MAJIN NAT1 STGC3 LRRC10 MACF1 ASB18 TAF1
HSPE1P7 TMEM97 SLC35F6 SAMD11 SQLE SSC4D CRACD MUC6 SPANXB1 BICRA ASIC3 KDSR KRT9 MAOB HOXA5 NLRC3 HASPIN HOXB2 ARHGEF5 TRH CLIP2 SCARA3 PTTG1IP CT55 COL18A1
SOCS3 CCIN RXFP3 R3HDML KLHL21 TMEM132E KRT17P5 ENAH ACTL6A ATPSCKMT PICSAR AMBN PLEKHG4 APCS GPX1 S1PR5 KCNJ10 TMA16 REST RFC1 QPRT FZD2 POC5 POR C9orf152
LINC03122 ZFYVE19 SEC14L4 HCN2 CALCOCO2 CYP3A4 ANKRD18A KRTAP19-4 NUTF2 GLTP ANKRD65 FOXI1 POLR2C HOXA4 OR2T33 ICAM1 MVK UBXN4 GHRHR CPTP SKP2 PRDM5 C1QTNF1 SOX18 MAFF
WFDC8 ISY1 SLC31A1 TPGS2 SLC43A2 MEIS2 HOXB3 CHMP4C C1orf210 EFNA2 LYAR ARSI LSG1 CNIH4 PLEKHH1 LCE3B UNC5C DNHD1 BBOX1 CCRL2 FAM138F ZFP36 CCDC141 CES1 SPACDR
DNAJA4 RUSC1-AS1 TCF7 NEIL2 ARHGEF15 VSTM4 SDC3 TMEM64 ACOT9 SWSAP1 KRTAP22-1 SRP14 GLIS2 OR11H12 DDIT4L TALDO1 GPR150 PCED1B CLDN7 FADS1 CBFB POM121L4P SDAD1 NXPH1 RPL34-DT
LAPTM4B ALOX15B COL14A1 HMOX1 CD19 FHIP2B LY6S-AS1 LOC646050 APOBEC3D C4orf33 OR3A3 NOTCH4 CHI3L2 GTF2IP1 CHCHD7 GLYATL1 ZNF503 FUNDC1 FAAH GZMH PODN RIOK1 BCL2L13 LAMP5 GLB1L2
RDX DNAJB7 PLAAT5 CYP26C1 C17orf75 EPB41L4A GON7 DIPK1A CERS2 TJAP1 HEY2 DPYSL3 SLFN12 LOC645195 IFNL3 CINP CCDC9B PCDH12 SPINK8 RNF187 ZDHHC24 RNH1 SLC31A2 DDR1 CCDC80
TMEM123 RNPS1P1 TIMP2 WASF2 HHIP-AS1 BAG2 SLC38A12 SPRTN KLHDC7A NECTIN2 COL6A5 PTPRM TTC9C HSPA5 PDIA3 EIF3J AADACL3 SLC11A1 LOC100288560 FAT1 GORASP2 VCP CACNG4 HMGB1P1 OLMALINC
HLA-G RPLP0 SNPH CERCAM FOXS1 JOSD2 OR10Q1 DND1 ZNF229 COL3A1 SLC22A15 CYP2U1 NECAP2 SNX29P2 RPL13AP17 CSF2RB SOD1 STX17 IKZF1 MMRN2 ZNF853 TRAF1 RAP1A SLC19A4P TCHP
SLFN5 FTH1P14 BPIFB3 PNN TSC22D4 ARMCX6 RAB22A CRCT1 DPYSL2 OPRM1 DAAM2 IRX2 LRRC1 SLC17A9 TTLL7 RBPMS FAXDC2 BCAR3 MSN ANP32BP1 SNX31 OASL MDN1 MSANTD4 SCARB2
RNASEH1 ANGPT1 SNAI1 SSX2B SERPING1 OR8G2P LIMS1 ST13 PGF HVCN1 SLC35E3 HTATSF1 PLOD3 GFM1 COL9A2 BLOC1S3 PAX8 G6PC3 TMPRSS9 HIP1 GCFC2 LOC643085 NIBAN1 ERMP1 ATF3
NPCDR1 EFHD1 DNAJC8 SOX8 GPC5 TMEM38A KCNE4 PTGES3 CCDC90B GLIPR2 CD55 USP30-AS1 PLA2G4C PHLDB1 ST13P2 CHRM4 SLC7A14 TSGA10IP DOCK5 CHST6 KCNG2 H2AC6 TRAPPC14 PSMD12 KLHL33
CTH RNF128 ANO7 CDC5L CEP63 STRA6 PLAC8 TFF3 GSC2 KIF13B WWTR1 GOLGA7 TARS3 NEBL VWA1 ADAM15 PRPH LMX1A UTS2 GYG1 KICS2 CDKN3 THUMPD3 CPOX ZNF428
EIF5A FAM13C HSPB6 RFFL IL20RB SLC16A3 CISH IL31 NRBP2 TLX1 FOS PSMA4 SMOC1 MAG ABHD16B NDUFAF2 HDGFL1 C1orf174 ATL3 BAMBI PLA2G2D TMBIM1 CCDC160 ZFHX4 NFE2L1
ITPKB BTBD16 DST PLAAT3 ICOSLG HTR1D VBP1 GSTP1 CASTOR3P GYG2 CCDC121 FKBP9 AKR1C4 TSACC FXR1 CATSPERT GALR2 CDV3 FLT3LG ACOT11 C21orf91 RNASEL STK3 OR1S1 CYTH1
RAMP2 MAB21L2 EBP HSPB1 CYP4A11 CPEB1 KRT13 PGAM1P8 PEDS1-UBE2V1 CCDC50 SMAD6 CNGA3 NACC2 KLF2 ZKSCAN1 VMP1 BLOC1S6 ANO8 SFXN1 EXOC5 DGKQ REEP3 ELOVL5 OR10A2 TRIM16L
ISX ADAMTSL4 RASA3 PIGT HLA-DOB

Low expression (563):
MFAP3, AKR7A2P1, FOXD4, CROCC, ATG10, ZIK1, SLC25A5-AS1, CCDC7, MTRF1, ADPRM, MARCHF5, C2orf81, CCDC183, POU5F2, ZDHHC16, CHIC2, ZNF732, DSCR4, ZBTB9, NUF2, CAPN14, RNFT1, OR1L4, ZSCAN22, GPR27,
SOX4, FLJ45248, TCP10L3, LOC200726, SH3RF2, PDCD4-AS1, LOC728613, KIFC2, EGFL6, COX18, CUL9, DCANP1, RNF111, GPR83, RPRD1B, ZNF343, ADAT2, THSD7A, KRTCAP3, CHRNA10, HMCN2, ALS2, FATE1, BAGE, RSBN1,
EMC3-AS1, LAIR2, ZNF497, DNMBP, GP6, SRFBP1, DSN1, LINC00923, SUFU, BRPF3, RNF40, ZNF134, LOC100131532, DNAH2, BANK1, RTN4RL1, PARP16, TEX38, RAX2, ZNF671, NCOA2, MYNN, NPPC, LIPI, KBTBD8,
MIIP, TTC17, METTL25, COQ4, DDX50, DNAL4, ARSA, PRPF38B, STK31, DPPA5, ZSWIM1, PCDHB8, CTBP2P5, BMAL1, ACTR3BP2, MPV17L2, HGD, PNMA6A, ISL1, ZNF702P, STK36, TPRX1, CYP2F1, ABHD16A, CALML4,
RRH, PIP5K1P1, FAM117A, RAB40C, MSL3B, KIAA0232, CENPV, RPL32P3, ACVR1B, SCGN, ZNF682, FMO1, UQCC4, QTGAL, CDK5RAP1, LYPLA2P1, ZNF793, WNT16, GBP6, STPG4, OR4D10, SNX33, WNT8A, ZIM2, ERI3,
ZBTB7C, B4GALT4, IRAK1BP1, C2orf42, INHBE, C2CD3, OR13C2, CTNNBL1, VCX3A, WNT2, CCDC93, ATP23, CYP2R1, MCOLN3, NFYC, WDCP, POLR3E, ARPC4, ZNF556, ERCC6L2, DAGLA, NAXD, H1-10, PTHLH, QRICH1,
KAT2A, HEATR4, B4GALNT4, ATXN7L2, INO80C, NOP2, PUS1, GOLGA6L1, CIP2A, CALHM2, EIF4ENIF1, ZNF79, PLEKHA8, PLGLB1, TBC1D3, WRAP73, WAPL, YTHDC2, MAP10, ZNF546, VIPAS39, SPIC, LRRC3, GLE1, SLC4A7,
CD177, PABPN1L, MLXIP, PHC1, LINC00900, FGF17, AVIL, PLA2G4E, LINC01560, SUPT6H, LNX2, ETV4, RFLNB, ZNF670, ARHGEF28, MYCL, RPUSD2, FBXO48, DVL3, GABPB1-IT1, B3GNT3, TBKBP1, ZNF549, EXOSC5, CAMLG,
AP1S3, C11orf86, POLG2, ARMC2, IQCC, MSTN, CSTF2, FOXB2, LSMEM1, ZNF114, VAX2, P4HA3, AGK, TESK1, LOC646903, TNFRSF14, IGFL4, RNF32-DT, FGF20, TBX15, GAS2L3, MEIOB, FSCN2, RGP1, AKAP9,
PTER, ZNF322, COLGALT1, HMGB3P24, EPHA4, CLMB, PABPC1L, TBC1D23, THAP7, ZNF23, TRPC6, SPHKAP, MRPS23, GABPB1-AS1, KIAA0586, JOSD1, DONSON, GPR160, XRRA1, LOC256374, LINC00324, EVPL, NKAPD1, SKIDA1, KRTAP4-5,
KPRP, CARMIL1, CRACR2A, AREG, MREG, AFTPH, IPO9, LOC100147773, UTS2B, ZNF418, IQCF3, ZNFX1, CGGBP1, ARSK, APEX1, ANGPTL1, DAGLB, SGCG, TUT7, SUMO1, TUB, TRIM54, VDR, PBX1, EIF3A,
PRMT7, RIN1, PCDHB17P, TPTE2P3, EIF2B1, ARL14EP, LRTM3, SPICE1, GTPBP2, WNK3, LRFN3, LRRC56, EDC4, FOXRED2, RPF2, TFAP2C, TGM1, TEX29, CD5, THAP7-AS1, GCNA, CEP112, DYRK1A, SDF4, LINC02880,
FREM1, STX3, INTS6L, SLC22A7, CEACAM7, COL19A1, LMNB1, ERCC3, NUDCD1, TERF2, PCDHB11, PDZD7, FBXO4, BFSP1, ZNF335, FGF22, SLC35E4, UNC5CL, SRSF11, C22orf23, CYP4F35P, METRNL, SHISAL1, TPK1, RPL23AP32,
BAG5, RNF183, RDH13, FHIP1A, ZNF627, NCOA1, NPBWR2, RFC2, SPATC1, LYVE1, ZNF232, LYST, DPY19L2, DERL2, B3GALT1, IFT122, CRAMP1, SRSF8, KDM4D, HOXB6, LOC440792, KATNBL1, RBM12B-AS1, ANKDD1A, CA13,
LINC02210, EFHC1, GTF2H1, MIA2, ZKSCAN5, NAA10, PCDHB16, KLHL34, PHF20, SORBS2, DHX58, GOT1L1, STRC, MAGEC3, KIF18B, CUL3, MCHR2, WHAMM, DBIL5P, EEF1DP3, ZNF433, CACNA1D, MRC1, EED, ZNF507,
PRORSD1P, KIAA0825, GSTA1, ODF2, NOM1, MGAT2, LRRC9, INO80D, HDC, SMUG1, KCTD15, TTC33, OMP, C18ORF21, OR11H4, CSNK2A3, SMPX, TTI2, HIVEP2, CIART, SULT1A4, SPESP1, CCDC18, SIRPB1, RTN4RL2,
H3C11, COG8, SETD2, ISG20L2, ZNF17, NR2F6, CHRNA6, R3HDM2, INSIG2, FIZ1, F2, CA11, TDG, SPEM2, CDK1, LOC100131510, ACADS, CCDC62, SETD5, ADAMTS16, KDM1A, ALAS1, TBCCD1, TMEM108, KCNH7,
ST3GAL2, CNOT10, ADTRP, VPS26B, EML5, ZNF57, ERO1B, OTUB2, ERLEC1P1, COA1, SUGP1, SH3RF3, CEP76, MYEF2, HOMER2, RAB11FIP2, TRMT1, CACNG8, RUNX1T1, FARS2, PCDHGA5, ANKRD34A, PSMG3, LOC171391, MARCHF9,
SIK2, CC2D1A, OR2T5, GNB1L, GOLGA2P10, NUDT4, SCNM1, ZNF155, TAS2R10, IMMP2L, LOXL3, STRIP2, GALNT18, PMPCA, KRT6C, RIC3, CCDC86, SIN3A, RMND1, PILRA, EIF1AD, RPRML, FBXW12, GAK, GOLGA6C,
BSDC1, MTX1, ARMCX4, TAF1L, CFHR4, FAM25C, SNX13, OTUD3, NICN1, C7orf57, SPRY2, ATOSA, LARP1B, C5orf34, RIPPLY2, FBXW9, SMIM19, LPCAT3, PCDHB14, CNEP1R1, KIT, GPR63, CYSRT1, HMGXB4, STOML2,
CMTM1, DHX9, KLHL14, INTS3, ATXN1, MPV17, SLC6A7, BEND3P3, PROCA1, YTHDF2, XRCC1, L1TD1, SPIRE2, SLC37A1, EEF1AKMT2, SHPRH, GPS2, CDK17, FBXO6, MED27, ZP3, TMEM215, DIPK1B, DTWD2, E2F4,
OR8J1, CYP2D6, PFN3, CROCCP3, SLC2A12, TFDP1, RAB11FIP3, SENP3, ZNF214, COQ3, FAAP100, ETV1, AHSG, NDUFA10, DGKH, ZBTB11, CNOT6, ANKRD18B, FAM95B1, ZFP82, TOP1P2, TIAM2, ZNF444, MAGI2, MYO16,
LRRC52, PDCD2, PLEKHG2, HERC1, LOC100288367, KLRA1P, PIBF1, RNF123, ARMC8, CNNM1, OVOL3, PGA3, SLC25A38
